Organism: Mus musculus
Source: MSigDB 2026.2.Mm, Mammalian Phenotype Ontology

Members (20):
Adamts3, Atoh7, B9d2, Brd2, Ehbp1l1, Gap43, Gli3, H13, Mapk8ip3, Morc2a, Mybphl, Nsun2, Pax2, Psph, Rpgrip1l, Scrib, Smg9, Ssr2, Vax1, Vsx2

Gene set: MP_ABNORMAL_OPTIC_CHIASM_MORPHOLOGY
any structural anomaly in the flattened quadrangular body that is the point of crossing of the fibers of the optic nerves
Exact source: MP:0009770
